# osteoblastoma

Organism: Homo sapiens
Source: Alliance of Genome Resources disease annotations
Evidence codes: IEA electronic annotation

A bone benign neoplasm of the bone that is characterized by clinical and histological similarity to osteoid osteomas.

Associated genes (8):
- TUBA3D (tubulin alpha 3d): implicated via orthology, IEA based on TUB3 (Sce)
- TUBA3C (tubulin alpha 3c): implicated via orthology, IEA based on TUB3 (Sce)
- TUBA3E (tubulin alpha 3e): implicated via orthology, IEA based on TUB3 (Sce)
- TUBA1C (tubulin alpha 1c): implicated via orthology, IEA based on TUB3 (Sce)
- TUBAL3 (tubulin alpha like 3): implicated via orthology, IEA based on TUB3 (Sce)
- TUBA1B (tubulin alpha 1b): implicated via orthology, IEA based on TUB3 (Sce)
- TUBA4A (tubulin alpha 4a): implicated via orthology, IEA based on TUB3 (Sce)
- TUBA1A (tubulin alpha 1a): implicated via orthology, IEA based on TUB3 (Sce)

Identifier: DOID:0060098
Synonyms: giant osteoid osteoma; giant osteoid osteomas; osteoblastomas
Parent terms: is a bone benign neoplasm; is a Bone Tissue Neoplasms
